Organism: Rattus norvegicus
Source: miEAA, miRWalk GO mature

microRNAs (3):
rno-miR-29c-3p, rno-miR-29a-3p, rno-miR-29b-3p

microRNA set: GO0033993 response to lipid
